Organism: Homo sapiens
Source: MSigDB C2, Enrichment Map gene sets

Genes (23):
- CSNK2A1 (casein kinase 2 alpha 1)
- FOS (Fos proto-oncogene, AP-1 transcription factor subunit)
- GRB2 (growth factor receptor bound protein 2)
- HRAS (HRas proto-oncogene, GTPase)
- JAK1 (Janus kinase 1)
- JUN (Jun proto-oncogene, AP-1 transcription factor subunit)
- MAP2K1 (mitogen-activated protein kinase kinase 1)
- MAP2K4 (mitogen-activated protein kinase kinase 4)
- MAP3K1 (mitogen-activated protein kinase kinase kinase 1)
- MAPK3 (mitogen-activated protein kinase 3)
- MAPK8 (mitogen-activated protein kinase 8)
- PDGFA (platelet derived growth factor subunit A)
- PDGFRA (platelet derived growth factor receptor alpha)
- PIK3CA (phosphatidylinositol-4,5-bisphosphate 3-kinase catalytic subunit alpha)
- PIK3R1 (phosphoinositide-3-kinase regulatory subunit 1)
- PLCG1 (phospholipase C gamma 1)
- PRKCA (protein kinase C alpha)
- PRKCB (protein kinase C beta)
- RAF1 (Raf-1 proto-oncogene, serine/threonine kinase)
- SHC1 (SHC adaptor protein 1)
- SOS1 (SOS Ras/Rac guanine nucleotide exchange factor 1)
- STAT1 (signal transducer and activator of transcription 1)
- STAT3 (signal transducer and activator of transcription 3)

Pathway: BIOCARTA_PDGF_PATHWAY
